Moyamoya disease
Danio rerio, Alliance of Genome Resources disease annotations

A cerebral arterial disease characterized by constriction of certain arteries at the base of the brain. Blood flow is blocked by the constriction and also by blood clots.

Identifier: DOID:13099
Synonyms: cerebrovascular Moyamoya disease; classic Moyamoya disease; Moya Moya disease; Moyamoya syndrome; MYMY; progressive intracranial arterial occlusion
Parent terms: is a carotid artery disease; is a cerebral arterial disease; is a Arterial Occlusive Diseases
Evidence codes: IEA electronic annotation

Associated genes (23):
- acta1a (actin alpha 1, skeletal muscle a): implicated via orthology, IEA based on ACT1 (Sce)
- acta1b (actin alpha 1, skeletal muscle b): implicated via orthology, IEA based on ACT1 (Sce)
- acta2 (actin alpha 2, smooth muscle): implicated via orthology, IEA based on ACT1 (Sce), ACTA2 (Hsa)
- actb1 (actin, beta 1): implicated via orthology, IEA based on ACT1 (Sce)
- actb2 (actin, beta 2): implicated via orthology, IEA based on ACT1 (Sce)
- actc1b (actin alpha cardiac muscle 1b): implicated via orthology, IEA based on ACT1 (Sce)
- actc2 (actin, alpha, cardiac muscle 2): implicated via orthology, IEA based on ACT1 (Sce)
- acte1 (actin, epsilon 1): implicated via orthology, IEA based on ACT1 (Sce)
- ano1a (anoctamin 1, calcium activated chloride channel a): implicated via orthology, IEA based on ANO1 (Hsa)
- gucy1a1 (guanylate cyclase 1 soluble subunit alpha 1): implicated via orthology, IEA based on GUCY1A1 (Hsa)
- mhc1uba (major histocompatibility complex class I UBA): implicated via orthology, IEA based on HLA-A (Hsa)
- mhc1uma (major histocompatibility complex class I UMA): implicated via orthology, IEA based on HLA-A (Hsa)
- mhc1zba (major histocompatibility complex class I ZBA): implicated via orthology, IEA based on HLA-A (Hsa)
- mhc1zca (major histocompatibility complex class I ZCA): implicated via orthology, IEA based on HLA-A (Hsa)
- mhc1zda (major histocompatibility complex class I ZDA): implicated via orthology, IEA based on HLA-A (Hsa)
- mhc1zea (major histocompatibility complex class I ZEA): implicated via orthology, IEA based on HLA-A (Hsa)
- mhc1zfa (major histocompatibility complex class I ZFA): implicated via orthology, IEA based on HLA-A (Hsa)
- mhc1zja (major histocompatibility complex class I ZJA): implicated via orthology, IEA based on HLA-A (Hsa)
- phactr1 (phosphatase and actin regulator 1): implicated via orthology, IEA based on PHACTR1 (Hsa)
- rnf213a (ring finger protein 213a): implicated via orthology, IEA based on RNF213 (Hsa); IEA based on Rnf213 (Mmu)
- rnf213b (ring finger protein 213b): implicated via orthology, IEA based on Rnf213 (Mmu); IEA based on RNF213 (Hsa)
- timp2a (TIMP metallopeptidase inhibitor 2a): implicated via orthology, IEA based on TIMP2 (Hsa)
- timp2b (TIMP metallopeptidase inhibitor 2b): implicated via orthology, IEA based on TIMP2 (Hsa)
